Organism: Homo sapiens
Source: miEAA, TransmiR Transcription factors precursor

microRNAs (40):
hsa-mir-590, hsa-mir-92b, hsa-mir-2355, hsa-mir-1825, hsa-mir-3191, hsa-mir-2467, hsa-mir-3177, hsa-mir-6748, hsa-mir-7111, hsa-mir-3190, hsa-mir-555, hsa-mir-3648-2, hsa-mir-4470, hsa-mir-4440, hsa-mir-7845, hsa-mir-548k, hsa-mir-3913-1, hsa-mir-4422, hsa-mir-6077, hsa-mir-4639, hsa-mir-6848, hsa-mir-3150a, hsa-mir-4292, hsa-mir-3913-2, hsa-mir-5087,
hsa-mir-10396a, hsa-mir-4751, hsa-mir-6165, hsa-mir-762, hsa-mir-3188, hsa-mir-4519, hsa-mir-6740, hsa-mir-107, hsa-mir-4651, hsa-mir-4668, hsa-mir-4485, hsa-mir-6840, hsa-mir-4648, hsa-mir-4441, hsa-mir-548o-2

microRNA set: MAPK1
